primary autosomal recessive microcephaly 17
Caenorhabditis elegans, Alliance of Genome Resources disease annotations

A primary autosomal recessive microcephaly that has material basis in homozygous or compound heterozygous mutation in the CIT gene on chromosome 12q24.

Identifier: DOID:0070288
Synonyms: CIT-RELATED CONDITION; MCPH17
Parent terms: is a autosomal recessive primary microcephaly
Evidence codes: IEA electronic annotation

Associated genes (1):
- citk-2 (Phorbol-ester/DAG-type domain-containing protein): implicated via orthology, IEA based on CIT (Hsa)
